# choloyl-CoA hydrolase activity

Organism: Canis lupus familiaris
Source: Gene Ontology annotations
Aspect: molecular function
Evidence codes: IEA electronic annotation

Catalysis of the reaction: choloyl-CoA + H2O = cholate + CoA.

Genes annotated directly (1):
- ACOT8 (acyl-CoA thioesterase 8): enables, IEA

Identifier: GO:0033882
Parent terms: is a acyl-CoA hydrolase activity
